CCDC97
Homo sapiens, miEAA, NPInter mature

microRNAs (9):
hsa-miR-149-3p, hsa-miR-3188, hsa-miR-339-3p, hsa-miR-346, hsa-miR-4267, hsa-miR-4288, hsa-miR-4303, hsa-miR-632, hsa-miR-633
